CORNEAL ENDOTHELIAL DYSTROPHY 1, AUTOSOMAL DOMINANT
Homo sapiens, DisGeNET, all sources

UMLS: C1852555
Class: Disease or Syndrome

Score 0.3 or more (2):
- OVOL2 (ovo like zinc finger 2)
- VSX1 (visual system homeobox 1)

Score 0.1 to 0.3 (1):
- ZEB1 (zinc finger E-box binding homeobox 1)

Score below 0.1, mostly text-mined (9):
- GRHL2 (grainyhead like transcription factor 2)
- KAT14 (lysine acetyltransferase 14)
- PET117 (PET117 cytochrome c oxidase chaperone)
- COL4A3 (collagen type IV alpha 3 chain)
- COL8A2 (collagen type VIII alpha 2 chain)
- TGFB2 (transforming growth factor beta 2)
- ZNF133 (zinc finger protein 133)
- DZANK1 (double zinc ribbon and ankyrin repeat domains 1)
- SLC4A11 (solute carrier family 4 member 11)
